Gene list: Leukemia, Prolymphocytic, B-Cell
Species: Homo sapiens
Database: Enrichr library DisGeNET
Set type: genes associated with a disease
Resource: https://www.disgenet.org

Genes (14):
BCL2, BRAF, CCND1, CD38, CLLS2, CTSG, IGHV3-23, IGHV3-69-1, KRT20, LOC102723407, MS4A1, RB1, TP53, ZAP70
